Organism: Homo sapiens
Source: Enrichr library PFOCR Pathways 2023
Set type: genes read from a pathway figure of a published paper
Resource: https://pfocr.wikipathways.org/

Genes (18):
AR, BCL2, CCL28, CD274, CD28, CDC42, CXCR4, EP300, GABARAPL2, ILDR2, MMP2, MYC, PGR, PPL, RAP2C, TP53INP2, TRP53INP2, ZEB1

Gene set: PMC8002730 F4
Study: PMC8002730
